Compound: PD225956
Species: Homo sapiens
Database: Probes & Drugs

Targets (6):
- AMPC: biochemical pActivity 4.35
- HSD17B10 (hydroxysteroid 17-beta dehydrogenase 10): biochemical pActivity 4.5
- USP2 (ubiquitin specific peptidase 2): biochemical pActivity 5.1
- KDM4E (lysine demethylase 4E): biochemical pActivity 4.45
- NPSR1 (neuropeptide S receptor 1): biochemical pActivity 5.0
- HPGD (15-hydroxyprostaglandin dehydrogenase): biochemical pActivity 5.15
